Organism: Homo sapiens
Source: ChEA3 tissue library, skin
Content: genes co-expressed with the factor in samples of this tissue

Co-expressed genes (300):
SNRPFP4, SNX2P2, RP11-293B7.1, TRBJ2-4, LACTB, RP11-318G8.1, GSTM2P1, RBM24, DPPA5P4, ZBTB24, RP3-355L5.3, TRBJ2-7, RP11-575G13.2, AIMP1P2, RP11-178L8.1, RP11-29H23.7, UBA6, UBE2Q2P12, GAPDHP42, AF146191.1, MED28P7, CEACAMP11, RP11-629O4.1, HNRNPA1P45, RCC2P7,
RARRES2P4, BTF3L4P4, RPF2, RP11-170L3.4, FABP7P1, BDNF, RP11-290L1.7, PDLIM5, STPG4, RP11-136I13.1, ATP13A3, SLC7A7, MTBP, SPDYE22P, RP4-687K1.2, DDX18P1, RP11-690D19.4, NHS, RP11-474D14.2, ALCAM, ZNF611, MYBL1, PRR14L, ITGB1, HSBP1P2,
PCDHB15, MRPL53P1, C9orf152, RP11-511B7.1, FRMD6, UBE2FP3, RP11-80I15.1, RP11-365O16.5, GLS, FGF5, RP1-131F15.2, CEP89, CEACAMP7, TIPARP, BZW1, USP37, TPM1, CDC40, PSME4, AC006116.22, HERC4, CENPL, POMK, ERLIN1, AC006116.14,
AC080002.1, CDK6, UHMK1, PHF20L1, ASPH, RP11-492I2.1, TUBB4BP2, PTPN14, HAPSTR1, PDE1C, NECTIN3, ADAM9, FAF2, RP11-1060J15.5, RLIM, CTD-2012J19.2, XIAP, SSR3, BBX, RP11-613F22.6, SACS, KLF7, RPS20P31, AC073052.1, RP11-835E18.4,
BRIP1, SNRPGP18, UAP1, CTD-2194F4.2, NUFIP2, DST, NCKAP1, PLOD2, ZNF805, PPP3CC, FNDC3B, AC002366.3, ZC3H14, RALGAPA1P1, GOPC, OR7E5P, L34079.2, ZNF639, SGTB, RP11-201O14.1, SLC25A24, KLF6, BIRC2, KIF5B, HSPA13,
ABCE1, RP11-128B16.5, SLC4A7, STK17A, CTB-56J15.1, AC010733.5, CTD-2192J16.17, RP11-626I20.1, FGF2, RP11-180P8.4, CYCSP40, LCOR, OR2T35, BMAL2, DDX11L8, NIBAN1, AC017081.2, LA16C-60G3.8, LRRC58, ACTR2, SCN8A, ARHGAP21, PPP4R2, SMARCD3, PTPN11,
E2F7, NAA30, ECT2, NRIP1, ZNF790, ANLN, SPCS3, CLOCK, SEC24A, ETF1P2, ASCC3, DGKH, RBSN, PAICSP5, RP11-635N19.2, ABL2, MCL1, R3HDM2P2, MICAL2, RP11-456P18.2, CTB-51E13.1, ACSL4, RP11-392O18.2, EPG5, RP11-589M4.4,
RPL27P12, TMED5, SSR4P1, MALT1, METTL8, GJA1P1, RPL23AP81, FHIP2A, RP11-295D4.7, RP11-719K4.7, AK3P5, FERRY3, RPS3AP34, DDX53, CLIC4, LRRC37A15P, IPO7, ENTPD7, TUBB1, RP1-7G5.5, MAN2A1, OGFRL1, LTN1, ARHGEF28, CGB5,
TNPO1, PAPOLA, CLTC, AC109486.1, MTRF1L, AC083863.5, KCNQ5, DDX21, MBNL1, TOP3BP1, GPR55, NSD3, FBXO30, GFPT1, CDK14, ROCK1, RPL31P60, KLHL9, PDS5A, SFR1P2, CAMSAP2, NFKBIZ, NEIL3, AVL9, KATNAL1,
RP11-627D16.2, CKAP2L, MTO1, DCBLD2, INTS10, ATAD2, RBM7, PLEKHG7, RP11-382A20.3, DUTP2, SETD7, OR4K3, AFF4, RP11-316K19.3, MTDH, SOCS4, PGAM1P10, CDC27, LARP1B, CPD, MTCO1P29, RSRC2, DDX10, ANTXR2, RP11-212D19.5,
KRT8P10, GNPNAT1, CCDC88A, XPO4, ERCC6L2, FTH1P24, RAD21L1, MET, AMD1, ELL2, EXOC8, DENND1B, RP11-598P20.3, USP45, GCNT1, OSGIN2, QSER1, SUPT4H1P1, ZNF133, FAR1, AGPS, FSD1L, TAOK1, CDC42EP3P1, ZNF267,
NSFP1, SPIRE1, RP13-672B3.5, NT5DC3, ZNF566, LMAN1, CHCHD4P4, SIX4, DDX52, ALS2, CTNNAL1, RP11-445J14.1, RP11-216M21.8, SERPIND1, SLC38A2, SERTAD2, VCPIP1, SPDL1, GTF3C4, DIS3, SEMA3C, HSPA9, HMGA2, ZNF432, CHM

Transcription factor: ZNF699 (zinc finger protein 699)
